# severe congenital neutropenia 6

Organism: Homo sapiens
Source: Alliance of Genome Resources disease annotations
Evidence codes: IAGP association of genotype and phenotype

A severe congenital neutropenia that has material basis in homozygous or compound heterozygous mutation in the JAGN1 gene on chromosome 3p25.3.

Associated genes (1):
- JAGN1 (jagunal vesicle mediated transporter 1): implicated, IAGP PMID:25129144; IAGP PMID:25851723; IAGP

Identifier: DOID:0112134
Synonyms: autosomal recessive severe congenital neutropenia due to JAGN1 deficiency; SCN6; severe congenital neutropenia 6, autosomal recessive
Parent terms: is a severe congenital neutropenia; is a autosomal recessive disease
